Disease: autoimmune optic neuritis
Species: Mus musculus
Database: Alliance of Genome Resources disease annotations
Description: An autoimmune disease of peripheral nervous system that is located in the neuron projection bundle connecting eye with brain.
Identifier: DOID:0040089
Parent terms: is a autoimmune disease of peripheral nervous system; is a optic neuritis
Evidence codes: IEA electronic annotation

Associated genes (1):
- Nefh (neurofilament, heavy polypeptide): marker via orthology, IEA based on NEFH (Hsa)
